# FAM3A

Organism: Homo sapiens
Source: Harmonizome dataset Pathway Commons Protein-Protein Interactions
Set type: interacting protein
Association: protein-protein associations from low-throughput or high-throughput protein-protein interaction data
Measurement: association by data aggregation

family with sequence similarity 3, member A. This gene encodes a cytokine-like protein. The expression of this gene may be regulated by peroxisome proliferator-activated receptor gamma, and the encoded protein may be involved in the regulation of glucose and lipid metabolism. Alternative splicing results in multiple transcript variants. [provided by RefSeq, Aug 2013] (NCBI Entrez Gene Database, 60343)

Genes (4):
- CREB3 (cAMP responsive element binding protein 3)
- APP (amyloid beta precursor protein)
- PACRGL (parkin coregulated like)
- NRF1 (nuclear respiratory factor 1)

Link: http://www.ncbi.nlm.nih.gov/gene/60343
